Gene set: GOBP_RETINOIC_ACID_METABOLIC_PROCESS
Species: Mus musculus
Database: MSigDB 2026.2.Mm, GO biological process
Description: retinoic acid metabolic process
Exact source: GO:0042573

Members (41):
- Adh1 (alcohol dehydrogenase 1 (class I))
- Adh6a (alcohol dehydrogenase 6A (class V))
- Adh6b (alcohol dehydrogenase 6B (class V))
- Adh7 (alcohol dehydrogenase 7 (class IV), mu or sigma polypeptide)
- Aldh1a1 (aldehyde dehydrogenase family 1, subfamily A1)
- Aldh1a2 (aldehyde dehydrogenase family 1, subfamily A2)
- Aldh1a3 (aldehyde dehydrogenase family 1, subfamily A3)
- Aldh1a7 (aldehyde dehydrogenase family 1, subfamily A7)
- Aldh8a1 (aldehyde dehydrogenase 8 family, member A1)
- Aox1 (aldehyde oxidase 1)
- Bco2 (beta-carotene oxygenase 2)
- Crabp2 (cellular retinoic acid binding protein II)
- Cyp1a1 (cytochrome P450, family 1, subfamily a, polypeptide 1)
- Cyp26a1 (cytochrome P450, family 26, subfamily a, polypeptide 1)
- Cyp26b1 (cytochrome P450, family 26, subfamily b, polypeptide 1)
- Cyp26c1 (cytochrome P450, family 26, subfamily c, polypeptide 1)
- Cyp2c40 (cytochrome P450, family 2, subfamily c, polypeptide 40)
- Cyp2c54 (cytochrome P450, family 2, subfamily c, polypeptide 54)
- Cyp2c55 (cytochrome P450, family 2, subfamily c, polypeptide 55)
- Cyp2c65 (cytochrome P450, family 2, subfamily c, polypeptide 65)
- Cyp2c66 (cytochrome P450, family 2, subfamily c, polypeptide 66)
- Cyp2c67 (cytochrome P450, family 2, subfamily c, polypeptide 67)
- Cyp2c68 (cytochrome P450, family 2, subfamily c, polypeptide 68)
- Cyp2c69 (cytochrome P450, family 2, subfamily c, polypeptide 69)
- Cyp2s1 (cytochrome P450, family 2, subfamily s, polypeptide 1)
- Cyp2w1 (cytochrome P450, family 2, subfamily w, polypeptide 1)
- Cyp3a11 (cytochrome P450, family 3, subfamily a, polypeptide 11)
- Cyp3a16 (cytochrome P450, family 3, subfamily a, polypeptide 16)
- Cyp3a41a (cytochrome P450, family 3, subfamily a, polypeptide 41A)
- Cyp3a44 (cytochrome P450, family 3, subfamily a, polypeptide 44)
- Dhrs3 (dehydrogenase/reductase 3)
- Dhrs9 (dehydrogenase/reductase 9)
- Lcn5 (lipocalin 5)
- Prmt3 (protein arginine N-methyltransferase 3)
- Rbp1 (retinol binding protein 1, cellular)
- Rdh1 (retinol dehydrogenase 1 (all trans))
- Rdh10 (retinol dehydrogenase 10 (all-trans))
- Rdh16 (retinol dehydrogenase 16)
- Rdh16f2 (RDH16 family member 2)
- Rdh19 (retinol dehydrogenase 19)
- Rdh9 (retinol dehydrogenase 9)
